Organism: Mus musculus
Source: Alliance of Genome Resources disease annotations
Evidence codes: IEA electronic annotation

Associated genes (1):
- Ddr2 (discoidin domain receptor family, member 2): implicated via orthology, IEA based on DDR2 (Hsa)

Disease: spondylometaepiphyseal dysplasia, short limb-hand type
A spondyloepimetaphyseal dysplasia characterized by short stature, short limbs and hands, and typical radiological features which include platyspondyly, metaphyseal, and epiphyseal involvement, short tubular bones of the limbs, and abnormal calcification of cartilage that has material basis in homozygous or compound heterozygous mutation in the DDR2 gene on chromosome 1q23.3.
Identifier: DOID:0112196
Synonyms: SMED, Short Limb-Abnormal Calcification Type; SMED, short limb-hand type; SMED-SL; SMED-SL/AC; SMED type 2; SMED Type II
Parent terms: is a autosomal recessive disease; is a spondyloepimetaphyseal dysplasia; is a Dwarfism
